# Silvery hair syndrome

Organism: Homo sapiens
Source: Enrichr library Rare Diseases AutoRIF ARCHS4 Predictions
Set type: genes associated with a disease
Resource: https://amp.pharm.mssm.edu/geneshot/

Genes (200):
DMXL2, ITIH2, FMN1, HGD, USP32, NAMPT, VCPIP1, MED13L, KDM7A, ZNF185, CPD, ALB, LRRK2, ERBIN, GP1BA, AHNAK, IQGAP1, DOCK5, RNF11, EPB41, ITPR2, BACH1, ARAP1, APOH, DDX60L,
HAL, PROC, ADGRE1, STK4, TLR1, TLR4, MARF1, RNF213, RNF149, MARCHF8, SLC12A6, TRANK1, FYB1, OGFRL1, CFLAR, TMEM140, ATM, RESF1, GCA, F2, CLMN, PRKAR1A, ARHGAP26, SNCA, ITM2B,
PIK3CB, MLANA, RASSF2, USP15, NCOA4, GK, VNN2, CTSA, TLR2, IL17RA, ARG1, IGF2R, SERPINF2, ANXA9, ACOX1, ACSS2, TCP11L2, MAP3K1, MBNL3, WDFY3, RIOK3, ADGRE3, KIAA0513, MINDY1, HNMT,
ITIH3, PCNX1, DAPP1, H2AC6, SNTB1, SERPIND1, MKRN1, AOAH, SYNE1, RABGAP1L, HIPK1, CR1, PTPN18, IL13RA1, CD46, TUT7, RUFY1, CTSS, CCPG1, FAXDC2, FGL1, MTMR10, SLCO4C1, NLRC4, TMOD3,
BEND2, TGOLN2, MYCBP2, CXCR2P1, DOCK8, C3, MBNL1, BLTP1, SERPINA1, PICALM, MAP3K2, RPS6KA3, PTPRJ, IRAK3, STOM, VPS13C, WDR26, AGT, MXD1, NIN, SSH2, TET2, ERBB3, LGALS12, A2M,
MNDA, SPOPL, PREX1, ZNF217, ACSL1, PTPRC, MITF, APOL6, F5, CAVIN2, MAX, MEGF9, CLEC7A, LIPN, FMO5, ASGR2, TYR, ITGB3, ABCC6, C5, SPG11, RIPOR2, DIP2B, HERC1, FGL2,
TUBB1, SMG1, DTX3L, NIBAN1, AKAP13, TECPR2, WIPF1, SORT1, UBR2, ADIPOR2, ELOVL7, RGS18, PARP14, RP11-632K20.7, CPEB2, TMEM127, SMCHD1, MMD, TF, SORL1, TMEM154, RXRA, CPPED1, STEAP4, DOCK11,
PROS1, SLFN14, LPGAT1, CD302, UTRN, ARFGEF2, MFAP3L, ABHD2, CYP4F3, PPP3R1, C4A, AKAP19, CHST15, NCOA3, TLR8, PIP4K2A, DCT, TEP1, ASAH1, AMBP, AP000769.1, PLXNC1, PCGF5, ANO6, ADIPOR1
